GOMF_N6_METHYLADENOSINE_CONTAINING_RNA_READER_ACTIVITY
Mus musculus, MSigDB 2026.2.Mm, GO molecular function

N6-methyladenosine-containing RNA reader activity

Exact source: GO:1990247

Members (14):
Rbm33 Prrc2a Igf2bp3 Ythdf2 Hnrnpa2b1 Prrc2b Fmr1 Igf2bp2 Ythdc2 Ythdf3 Ythdc1 Igf2bp1 Ythdf1 Hnrnpc
